# increased ige level

Organism: Mus musculus (genes given as human orthologs)
Source: Harmonizome dataset MPO Gene-Phenotype Associations
Set type: phenotype
Association: gene-phenotype associations from phenotyping studies of knockout mice
Measurement: association by various assays depending on phenotype

An abnormally increased level of immunoglobulin E in blood. (Human Phenotype Ontology, HP_0003212)

Genes (60):
- FCER1G (Fc epsilon receptor Ig)
- CTSE (cathepsin E)
- SEMA4B (semaphorin 4B)
- IL21R (interleukin 21 receptor)
- TMEM79 (transmembrane protein 79)
- TNIP1 (TNFAIP3 interacting protein 1)
- TRAF3IP2 (TRAF3 interacting protein 2)
- NFATC2 (nuclear factor of activated T cells 2)
- FASLG (Fas ligand)
- CXCR2 (C-X-C motif chemokine receptor 2)
- LYN (LYN proto-oncogene, Src family tyrosine kinase)
- IL25 (interleukin 25)
- PIGR (polymeric immunoglobulin receptor)
- RORA (RAR related orphan receptor A)
- MYD88 (MYD88 innate immune signal transduction adaptor)
- IL10 (interleukin 10)
- IFITM1 (interferon induced transmembrane protein 1)
- FLG (filaggrin)
- IFNG (interferon gamma)
- BTK (Bruton tyrosine kinase)
- ITK (IL2 inducible T cell kinase)
- PPIA (peptidylprolyl isomerase A)
- IL31RA (interleukin 31 receptor A)
- CABIN1 (calcineurin binding protein 1)
- IL2RB (interleukin 2 receptor subunit beta)
- MMP9 (matrix metallopeptidase 9)
- RABGEF1 (RAB guanine nucleotide exchange factor 1)
- IL2 (interleukin 2)
- RELB (RELB proto-oncogene, NF-kB subunit)
- IL13RA2 (interleukin 13 receptor subunit alpha 2)
- LAX1 (lymphocyte transmembrane adaptor 1)
- IL4R (interleukin 4 receptor)
- IL21 (interleukin 21)
- NFKBIZ (NFKB inhibitor zeta)
- LAT (linker for activation of T cells)
- STAT6 (signal transducer and activator of transcription 6)
- PSTPIP2 (proline-serine-threonine phosphatase interacting protein 2)
- PTPN22 (protein tyrosine phosphatase non-receptor type 22)
- LCP2 (lymphocyte cytosolic protein 2)
- CCR4 (C-C motif chemokine receptor 4)
- RUNX3 (RUNX family transcription factor 3)
- WAS (WASP actin nucleation promoting factor)
- DSG3 (desmoglein 3)
- SIAE (sialic acid acetylesterase)
- IKZF3 (IKAROS family zinc finger 3)
- IL6ST (interleukin 6 cytokine family signal transducer)
- CARD11 (caspase recruitment domain family member 11)
- NFKBIA (NFKB inhibitor alpha)
- BHLHE40 (basic helix-loop-helix family member e40)
- TNFRSF21 (TNF receptor superfamily member 21)
- IGHG1 (immunoglobulin heavy constant gamma 1 (G1m marker))
- FOXP3 (forkhead box P3)
- DSG4 (desmoglein 4)
- FCER2 (Fc epsilon receptor II)
- NIPAL3 (NIPA like domain containing 3)
- NFKB1 (nuclear factor kappa B subunit 1)
- CCR7 (C-C motif chemokine receptor 7)
- LPAR2 (lysophosphatidic acid receptor 2)
- WIPF1 (WAS/WASL interacting protein family member 1)
- ZAP70 (zeta chain of T cell receptor associated protein kinase 70)

Link: http://www.informatics.jax.org/searches/Phat.cgi?id=MP:0002497
